Pathway: Glucose metabolism
Species: Rattus norvegicus
Database: Reactome, Enrichment Map gene sets
Identifier: R-RNO-70326.1
Note: members projected from human orthologs

Genes (74):
- Aaas (aladin WD repeat nucleoporin)
- Adpgk (ADP-dependent glucokinase)
- Aldoa (aldolase, fructose-bisphosphate A)
- Aldob (aldolase, fructose-bisphosphate B)
- Aldoc (aldolase, fructose-bisphosphate C)
- Bpgm (bisphosphoglycerate mutase)
- Eno2 (enolase 2)
- Eno3 (enolase 3)
- Eno4 (enolase 4)
- ENSRNOG00000066746
- Fbp1 (fructose-bisphosphatase 1)
- Fbp2 (fructose-bisphosphatase 2)
- G6pc1 (glucose-6-phosphatase catalytic subunit 1)
- G6pc3 (glucose 6 phosphatase catalytic subunit 3)
- Gapdh (glyceraldehyde-3-phosphate dehydrogenase)
- Gapdhs (glyceraldehyde-3-phosphate dehydrogenase, spermatogenic)
- Gck (glucokinase)
- Gckr (glucokinase regulator)
- Gnpda1 (glucosamine-6-phosphate deaminase 1)
- Gnpda2 (glucosamine-6-phosphate deaminase 2)
- Gpi (glucose-6-phosphate isomerase)
- Hk1 (hexokinase 1)
- Hk2 (hexokinase 2)
- Hk3 (hexokinase 3)
- Hkdc1 (hexokinase domain containing 1)
- Ndc1 (NDC1 transmembrane nucleoporin)
- Nup107 (nucleoporin 107)
- Nup133 (nucleoporin 133)
- Nup153 (nucleoporin 153)
- Nup155 (nucleoporin 155)
- Nup160 (nucleoporin 160)
- Nup188 (nucleoporin 188)
- Nup205 (nucleoporin 205)
- Nup210 (nucleoporin 210)
- Nup214 (nucleoporin 214)
- Nup35 (nucleoporin 35)
- Nup37 (nucleoporin 37)
- Nup42 (nucleoporin 42)
- Nup43 (nucleoporin 43)
- Nup50 (nucleoporin 50)
- Nup54 (nucleoporin 54)
- Nup58 (nucleoporin 58)
- Nup62 (nucleoporin 62)
- Nup85 (nucleoporin 85)
- Nup88 (nucleoporin 88)
- Nup93 (nucleoporin 93)
- Nup98 (nucleoporin 98 and 96 precursor)
- Pc (pyruvate carboxylase)
- Pck1 (phosphoenolpyruvate carboxykinase 1)
- Pck2 (phosphoenolpyruvate carboxykinase 2 (mitochondrial))
- Pfkfb1 (6-phosphofructo-2-kinase/fructose-2,6-biphosphatase 1)
- Pfkfb2 (6-phosphofructo-2-kinase/fructose-2,6-biphosphatase 2)
- Pfkfb3 (6-phosphofructo-2-kinase/fructose-2,6-biphosphatase 3)
- Pfkfb4 (6-phosphofructo-2-kinase/fructose-2,6-biphosphatase 4)
- Pfkl (phosphofructokinase, liver type)
- Pfkm (phosphofructokinase, muscle)
- Pfkp (phosphofructokinase, platelet)
- Pgam1 (phosphoglycerate mutase 1)
- Pgam2 (phosphoglycerate mutase 2)
- Pgk1 (phosphoglycerate kinase 1)
- Pgk2 (phosphoglycerate kinase 2)
- Pgm2l1 (phosphoglucomutase 2-like 1)
- Pklr (pyruvate kinase L/R)
- Pkml1 (pyruvate kinase M1/2 like 1)
- Pom121 (POM121 transmembrane nucleoporin)
- Rae1 (ribonucleic acid export 1)
- Ranbp2 (RAN binding protein 2)
- Sec13 (SEC13, nuclear pore and COPII component)
- Slc37a1 (solute carrier family 37 member 1)
- Slc37a2 (solute carrier family 37 member 2)
- Slc37a4 (solute carrier family 37 member 4)
- Tpi1 (triosephosphate isomerase 1)
- Tpi1l2 (triosephosphate isomerase 1 like 2)
- Tpr (translocated promoter region, nuclear basket protein)
